Organism: Homo sapiens
Source: GTRD 20.06
Method: at least one ChIP-seq meta-cluster of the factor in the promoter, -1000 to +100 bp from the transcription start site

Bound genes (144):
INTS12, SYNPO2, METTL9, NSL1, GSTCD, SF3B6, SEC22B, TEFM, ENSG00000260927, SNHG10, ARMH3, SLC24A1, HROB, KYAT1, ENSG00000230021, CPNE8, PEX3, ZNF461, CDH1, CTTNBP2, SMG7, CCNC, MTF2, RAB30, ENSG00000215154,
ZNF221, MTMR9, TRIM41, REX1BD, MITD1, PTPRG, BMS1P4, COX6B1, WEE2-AS1, ENSG00000263963, RPL37, GLRX5, TCEA2, ENSG00000224093, ENTPD8, SUPT5H, FAM228B, MRPL24, RNU1-140P, SELENOH, AC137834.2, DSTYK, TATDN3, SVOP, ADAP2,
RCAN2, GLUD1P3, LINC01276, SHMT2, MAP2K5, CCNL1, CFAP20, GLIPR1L1, DAPL1, RAB30-DT, PSPH, HRCT1, ADAT2, JPX, GBA1, SSBP1, MTND5P11, MTCO3P12, RPTOR, NOLC1, PLEKHG1, ZNF689, VRK1, TVP23B, AC084082.1,
ENSG00000223768, CNTD1, IQCH-AS1, KRTDAP, SMG7-AS1, RNU5E-1, RBBP5, IGFLR1, ZMPSTE24, SMAD6, SMG8, MICB, VPS25, PURPL, ENSG00000276784, ENSG00000259943, BMS1P4-AGAP5, SLC39A11, FRA10AC1, SF3A3, EIF2B3, SMIM26, INTS14, C11orf58, CD8A,
HACD3, CKB, COA3, CYP1A1, AC132872.3, EFNA3, GSTK1, ZNF155, ZFP69B, STAT3, AC121761.2, MIR4519, CDK5RAP1, DCP1A, DTD1, LINC-PINT, ST3GAL6, SPEF2, RPS15AP1, LRRC8A, AC105137.2, MIR4773-2, NCBP3, MRPL30, LSM14A,
PDXK, VPS51, PTP4A2, HEATR1, PAFAH2, ZNF540, AURKAIP1, GPSM3, DNAH14, DMAP1, ENSG00000274430, C17orf75, ENSG00000254732, MAST2, OXCT1, PPIP5K2, GIN1, TARS2, ZNF233

Factor: ZNF595 (zinc finger protein 595)
